# nephrons

Organism: Homo sapiens
Source: Harmonizome dataset GeneRIF Biological Term Annotations
Set type: biological term
Association: gene-biological term associations from literature-supported statements describing functions of genes
Measurement: association by literature curation

Genes (8):
DMP1 EGF FGF23 LCN2 LGR5 SLC26A6 SLC26A7 TGFA
